Organism: Homo sapiens
Source: Enrichr library Azimuth 2023
Set type: marker genes of a cell type
Resource: https://azimuth.hubmapconsortium.org/

Genes (9):
- CD22 (CD22 molecule)
- ARHGAP24 (Rho GTPase activating protein 24)
- CD37 (CD37 molecule)
- SWAP70 (switching B cell complex subunit SWAP70)
- MS4A1 (membrane spanning 4-domains A1)
- CD79A (CD79a molecule)
- BANK1 (B cell scaffold protein with ankyrin repeats 1)
- FCRL2 (Fc receptor like 2)
- RALGPS2 (Ral GEF with PH domain and SH3 binding motif 2)

Gene list: Bone Marrow-L1-B
